Organism: Homo sapiens
Source: DGIdb

Targets (15):
- APC (APC regulator of Wnt signaling pathway): NCI
- ARG2 (arginase 2): TTD
- ATF2 (activating transcription factor 2): NCI
- EHMT2 (euchromatic histone lysine methyltransferase 2): DTC
- JUN (Jun proto-oncogene, AP-1 transcription factor subunit): NCI
- KCNA1 (potassium voltage-gated channel subfamily A member 1): NCI
- MTAP (methylthioadenosine phosphorylase): NCI
- MYCN (MYCN proto-oncogene, bHLH transcription factor): PharmGKB
- NR5A1 (nuclear receptor subfamily 5 group A member 1): NCI
- ODC1 (ornithine decarboxylase 1): inhibitor; GuideToPharmacology, TTD, TdgClinicalTrial
- PLA2G2A (phospholipase A2 group IIA): NCI
- PRL (prolactin): NCI
- SMOX (spermine oxidase): NCI
- TGM2 (transglutaminase 2): NCI
- XIAP (X-linked inhibitor of apoptosis): NCI

Compound: EFLORNITHINE
